Organism: Homo sapiens
Source: Probes & Drugs

Targets (16):
- ACVR1B (activin A receptor type 1B): inhibitor; biochemical pActivity 7.08
- BUB1 (BUB1 mitotic checkpoint serine/threonine kinase): inhibitor; biochemical pActivity 6.13
- CIT (citron rho-interacting serine/threonine kinase): inhibitor; biochemical pActivity 6.27
- CSNK1A1 (casein kinase 1 alpha 1): inhibitor; biochemical pActivity 6.18
- CSNK1D (casein kinase 1 delta): inhibitor; biochemical pActivity 7.28
- CSNK1E (casein kinase 1 epsilon): inhibitor; biochemical pActivity 6.85
- GAK (cyclin G associated kinase): inhibitor; biochemical pActivity 6.21
- MAPK10 (mitogen-activated protein kinase 10): inhibitor; biochemical pActivity 6.46
- MAPK11 (mitogen-activated protein kinase 11): inhibitor; biochemical pActivity 5.79
- MAPK14 (mitogen-activated protein kinase 14): inhibitor; biochemical pActivity 7.37
- MAPK8 (mitogen-activated protein kinase 8): inhibitor; biochemical pActivity 5.76
- MAPK9 (mitogen-activated protein kinase 9): inhibitor; biochemical pActivity 6.66
- MAPKAPK2 (MAPK activated protein kinase 2): inhibitor; biochemical pActivity 7.09
- PGK1 (phosphoglycerate kinase 1): inhibitor; biochemical pActivity 7.21
- PKN3 (protein kinase N3): inhibitor; biochemical pActivity 6.37
- TGFBR1 (transforming growth factor beta receptor 1): inhibitor; biochemical pActivity 5.97

Compound: GW468513X
